# CBI_306, allen brain

Organism: Homo sapiens
Source: Human Reference Atlas ASCT+B tables
Organ: allen brain
References: Siletti, Kimberly et al. 2022. "Transcriptomic diversity of cell types across the adult human brain." bioRxiv. https://doi.org/10.1101/2022.10.12.511898; https://doi.org/10.1101/2022.10.12.511898

Gene markers (3):
MARCHF11, PTPRK, SCGN

Located in: cerebellum
